Organism: Homo sapiens
Source: ChEA3 tissue library, innate immunity
Content: genes co-expressed with the factor in samples of this tissue

Co-expressed genes (300):
NUP155, MTF2, PPHLN1, KDM5A, PRIM2, QTRT2, ACTL6A, IQCB1, ZNF789, ZNF544, AIRIM, DLEU1, GMPS, ABCE1, ZNF256, BTAF1, ZNF680, PTCD3, MRPL42, NUP43, DCAF1, CENPL, HMGN4, BCLAF1, IKZF1,
DDX18, ZNF227, RBL1, MCM8, ZGRF1, NUP88, ZNF207, EIF2S3, KICS2, NUP160, C5orf34, SLC38A1, ZRANB3, USP45, SLC7A6, ADAT1, TIPIN, SHQ1, PUS7L, IL18R1, U2SURP, DHX15, HEATR1, RBBP4, STAG3L2,
POLE3, PRORP, TMEM156, KRR1, MDN1, MPHOSPH9, ZBTB35, PIK3CG, BTLA, AQR, EEF1A1, USP10, DKC1, CNTRL, UTP6, MARS1, PRPF40A, GSTCD, WDR12, ZNF761, PLAC8, CCT2, NVL, RBBP7, P2RY10,
INTS6, SGO1, LBR, ANAPC1, CEP295, NUP153, OFD1, RPS3A, EIF3E, SEPTIN6, SYCP2L, SUB1, APEX1, UTP20, CDKAL1, DDX10, GPX7, NAT10, ZNF736, CASP8AP2, RPLP0, FCHSD2, TFAM, KNTC1, POLB,
RIF1, PPP6R3, NAA15, THUMPD2, ATE1, RFWD3, RPL10A, STAG3L3, KIF20B, RPS3, ARID2, IGKJ1, ZBTB33, ZNF490, SLC10A7, SCML2, RPL7, SASS6, XRCC5, THUMPD1, CCDC138, MIS18BP1, OGFOD1, HNRNPF, ZNF852,
LRBA, RPL6, STIL, ZNF225, MRE11, ZNF37A, ZNF180, VIRMA, PARPBP, PIP5K1A, PGAM5, PIK3CD, MTDH, OCIAD2, DDX55, PRIM1, DDX21, SERHL2, TADA1, SMU1, RACK1, MAD2L1, SMC6, ZNF619, ZNF814,
RAD51D, RPS4X, POLR1G, MRPL3, MNAT1, HEATR5B, GTSF1, POLR2B, NUP205, XPO4, ASF1A, DTD2, GEN1, CEP72, NGLY1, RHEX, DGKE, SMCHD1, CMSS1, ZNF175, SLFN13, SCAF11, NOC3L, ZNF195, MSH3,
TMEM209, NOL11, RPL4, ZNF626, GEMIN2, NUP133, RBMX, ZNF790, DCK, NCBP1, XRN2, GPATCH11, TTC17, ANAPC5, TTF2, ZNF253, UHRF2, IDH3A, NOL8, CCDC18, RHBDD1, RPS18, NUP50, SLC15A4, RPS23,
ZNF839, WDR75, BIRC6, FRYL, GINS1, MDM4, TASOR2, PDS5A, NUDT15, ZNF587B, PHB2, BRIX1, WAPL, MTO1, GEMIN5, MED13L, ZNF439, CNOT1, ZNF587, EEF1B2, RPS24P17, SEC31A, FBXO5, NUP37, ILF2,
RPL3, ALG8, RPAP3, TSEN15, BORA, MTREX, RBM15, GART, STAMBPL1, CDCA7L, VRK1, SUZ12P1, ATL2, SETDB1, STEEP1, PRMT6, SNRNP40, MRPS27, NUP210, UCHL5, RNF41, NOP58, PRR11, RP3-468K18.6, MYOT,
ATAD2B, USP37, HSF5, NFATC3, NUP35, POC5, RAPGEF6, MMADHC, RPL19, PPIP5K1, PDPK2P, TRAPPC8, UTP23, SDHAF3, USP39, ORC2, SF3A3, SRP72, BUB3, ZNF480, TCP1, RAN, CCNB1IP1, PRMT5, EXOSC2,
ZNF549, ZZZ3, SRP9P1, SENP1, C12orf75, G2E3, CNOT2, URB2, TMED8, RP11-274B21.1, NAA35, LIG3, CCT4, MTAP, IRF8, IGLV5-52, BLM, THOC2, CENPK, N4BP2L2, MYNN, SIDT1, TDRD1, ZC3H15, SFT2D2

Transcription factor: ZNF551 (zinc finger protein 551)
